PMC1828403__F1
Homo sapiens, Harmonizome dataset PFOCR Pathway Figure Associations 2024

Representation of TLR4-signaling through the MyD88-dependent and MyD88-independent pathways (Pathway Figure Optical Character Recognition, )

Study: PMC1828403
Link: https://pfocr.wikipathways.org/figures/PMC1828403__F1.html
Set type: pathway
Association: protein-pathway associations extracted from figures in published literature
Measurement: association by literature curation

Genes (12):
IFNAR1, IFNAR2, IRAK1, IRF3, IRF9, JAK1, MYD88, STAT2, TBK1, TLR4, TRAF6, TYK2
